Organism: Mus musculus
Source: CellMarker 2.0
Tissue: Submandibular gland
Condition: normal

Marker genes (7):
- Cx3cr1 (C-X3-C motif chemokine receptor 1): experiment (PMID 32998998)
- Fcgr1 (Fc receptor, IgG, high affinity I): experiment (PMID 32998998)
- Itgax (integrin alpha X): reported as Cd11c; experiment (PMID 32998998)
- Axl (AXL receptor tyrosine kinase): experiment (PMID 32998998)
- Aif1 (allograft inflammatory factor 1): experiment (PMID 32998998)
- Adgre1 (adhesion G protein-coupled receptor E1): reported as F4/80; experiment (PMID 32998998)
- Iba1 (induction of brown adipocytes 1): experiment (PMID 32998998)

Cell type: Macrophage, Submandibular gland
Cell Ontology: CL:0000235
Papers: Transient Activation of the Hedgehog-Gli Pathway Rescues Radiotherapy-Induced Dry Mouth via Recovering Salivary Gland Resident Macrophages. Cancer research 2020 (PMID 32998998)
